# B cell, Airway

Organism: Homo sapiens
Source: CellMarker 2.0
Tissue: Airway
Condition: normal

Marker genes (2):
- CD19 (CD19 molecule): experiment (PMID 33765436)
- MS4A1 (membrane spanning 4-domains A1): experiment (PMID 33765436)

Cell Ontology: CL:0000236
Papers: Longitudinal profiling of respiratory and systemic immune responses reveals myeloid cell-driven lung inflammation in severe COVID-19. Immunity 2021 (PMID 33765436)
